# muscular dystrophy-dystroglycanopathy type B14

Organism: Xenopus laevis
Source: Alliance of Genome Resources disease annotations
Evidence codes: IEA electronic annotation

A muscular dystrophy-dystroglycanopathy type B that has material basis in homozygous or compound heterozygous mutation in the GMPPB gene on chromosome 3p21.31.

Associated genes (2):
- gmppb.L (GDP-mannose pyrophosphorylase B L homeolog): implicated via orthology, IEA based on GMPPB (Hsa)
- gmppb.S (GDP-mannose pyrophosphorylase B S homeolog): implicated via orthology, IEA based on GMPPB (Hsa)

Identifier: DOID:0112377
Synonyms: congenital muscular dystrophy, GMPPB-related; MDDGB14; Muscular Dystrophy-Dystroglycanopathy (Congenital with Impaired Intellectual Development), type B, 14; MUSCULAR DYSTROPHY-DYSTROGLYCANOPATHY (CONGENITAL WITH INTELLECTUAL DISABILITY), TYPE B14; muscular dystrophy-dystroglycanopathy (congenital with mental retardation), type B, 14
Parent terms: is a autosomal recessive limb-girdle muscular dystrophy; is a muscular dystrophy-dystroglycanopathy type B; is a intellectual disability
